# Highly expressed in Embryonic stem cell H9

Organism: Mus musculus
Source: miEAA, Cellular miRNAome Highly expressed mature

microRNAs (10):
mmu-miR-148a-3p, mmu-miR-182-5p, mmu-miR-191-5p, mmu-miR-21a-5p, mmu-miR-26a-5p, mmu-miR-302a-5p, mmu-miR-302b-3p, mmu-miR-302d-3p, mmu-miR-92a-3p, mmu-miR-92b-3p
